# GOBP_MODULATION_OF_INHIBITORY_POSTSYNAPTIC_POTENTIAL

Organism: Mus musculus
Source: MSigDB 2026.2.Mm, GO biological process

modulation of inhibitory postsynaptic potential

Members (17):
Rims1, Grin2a, Crh, Dbn1, Ntsr1, Unc13b, Chrna2, Pnoc, Elovl4, Nlgn2, Abat, Drd4, Igsf9b, Nlgn3, Grin2b, Sv2a, Rims2

Exact source: GO:0098828
